# Flunarizine H1-Antihistamine Action

Organism: Rattus norvegicus
Source: SMPDB, Enrichment Map gene sets
Note: members projected from human orthologs

Genes (7):
Gnaq Gnb1 Hrh1 Itpr1 Nfkb1 Plcb1 Prkcb

Identifier: SMP0061047
